Organism: Homo sapiens
Source: Enrichr library Rummagene signatures
Set type: gene sets mined from supplementary tables of open-access papers
Resource: https://rummagene.com/

Labelled up (298):
ALK, ANK2, ARHGAP29, ARID1B, ATOH8, ATP2B1, ATP8A2, ATP9A, ATXN7L3B, AUTS2, B2M, BACH2, BATF3, BAZ2B, BCL11A, BEX1, BEX2, BRD2, BRD3, BTG2, CACNG7, CADM1, CADM4, CCDC3, CCNJL,
CD47, CD59, CDH2, CDK5R2, CELF2, CHCHD7, CHD1L, CHD4, CHMP2B, CHODL, CHRNB2, CHST11, CHSY1, CIRBP, CKAP4, CLIP3, CMTR2, CNTFR, CREB5, CRLF1, CST3, CUX2, CXCL12, CYFIP2, CYTH2,
DAB2, DACH1, DAPK3, DCHS1, DCX, DDX5, DICER1, DLL1, DLX1, DLX2, DPYSL5, DUSP22, DYRK1B, EBF1, EBF3, EBF4, EFNB2, EGFLAM, EID1, ELAVL2, ELMO2, EML1, EPC2, ETV6, FAM110B,
FAM217B, FAM78B, FAM89B, FILIP1L, FKBP10, FLRT3, FNIP2, FOXC1, FOXP1, FRMD6, FZD2, FZD7, GAP43, GDF11, GNB5, GNG2, GOLIM4, GPX8, GRINA, GSK3B, HES1, HEXIM1, HNRNPA0, HNRNPA1, HNRNPA1L2,
HNRNPA1L3, HNRNPK, HOXA11, HOXA13, HOXA5, HOXC13, HOXD10, HSDL1, HYCC1, ID1, IFT27, IFT57, IGFBP5, IGLON5, IGSF9, INA, ING4, INSM1, ITGA3, JARID2, JUP, KALRN, KAZN, KCNK2, KCNMA1,
KDM5B, KIF26B, KISS1R, KLC1, LAPTM4A, LARGE1, LEMD3, LEPROT, LIMCH1, LIX1, LOXL1, LRRN3, LSM7, MAB21L2, MAF, MAFB, MAGED1, MAGED2, MAN1A2, MAP4K4, MAPRE2, MARCHF6, MAST4, MBD3, MBTPS1,
MCF2L, MDGA1, MECOM, MFAP2, MGAT4A, MGRN1, MIDN, MLLT3, MMP2, MRFAP1, MRFAP1L1, MSI2, MSX1, MXD4, MYADM, MYO5A, MYO6, NAB1, NAGK, NCK2, NDRG2, NEFM, NEO1, NKX3-2, NLGN4X,
NLGN4Y, NR2F1, NR2F2, NRBP1, NRN1, NRP2, NRXN1, NRXN2, NT5C2, NTRK1, NTRK2, NYNRIN, OSBPL10, PABIR1, PATZ1, PCMTD2, PCSK1N, PDE4D, PDE9A, PDZRN3, PHF14, PIGM, PIK3R1, PIK3R3, PIP5K1C,
PLAG1, PLAGL1, PLCL1, PLPP3, PLXNA2, PLXNA4, PNRC1, POU3F1, POU4F1, PPP3CA, PRICKLE1, PRKAR1A, PRRC2A, PTPN1, PTPRK, PTPRO, PUM1, PXDN, RAB31, RADX, RBFOX2, RFTN1, RHOBTB3, RHOC, RIPK1,
RTL8A, RTL8B, RTL8C, SEC62, SELENOW, SEMA6A, SERINC2, SERTAD4, SGTA, SIX1, SIX4, SLC22A17, SLC6A17, SLIT2, SMOC1, SNAP25, SNX18, SOCS3, SORL1, SOX11, SOX12, SOX4, SPATS2, SRGAP1, SRSF8,
SSR2, STMN2, STOX2, STX1A, SVIL, SYMPK, SYT11, TAF7, TBC1D30, TCAF1, TECPR2, TGFBR1, THSD7A, THSD7B, THUMPD1, TLE1, TMEM131L, TMEM59L, TMEM98, TMOD2, TMSB10, TMTC1, TNIK, TNNT1, TNRC18,
TNRC6C, TOX3, TP53INP1, TRIB2, TSC22D1, TSHZ3, TSPAN13, TSPYL1, TSPYL6, TSSC4, UNC79, USP11, USP27X, VPS28, WDR86, YBX3, ZEB2, ZFHX4, ZIC2, ZMYM2, ZNF428, ZNF467, ZNF697

Set: PMC8141444-jitc-2020-001335supp006.xlsx-EPZ011989 Response signatures-Up By EPZ011989
Study: PMC8141444
